Organism: Mus musculus (genes given as human orthologs)
Source: Harmonizome dataset Allen Brain Atlas Adult Mouse Brain Tissue Gene Expression Profiles
Set type: tissue
Association: gene-tissue associations by differential expression of gene across tissues
Measurement: gene expression by in situ hybridization

High expression (761):
TSSK4, SNAP25, DCC, AP2M1, CISH, UBE2J1, ST3GAL3, RNF152, ALDOC, NECAP1, LYNX1, FCF1, PDE3A, ELMO1, ROPN1L, BCKDHB, CLCA2, GNAT2, KLHDC8A, ZRANB1, SRGAP3, STARD10, TEX11, CDCA7, CACYBP,
RGN, CCDC124, SWSAP1, SYNJ1, BLOC1S4, BRWD1, BRMS1L, MAPK13, ITGB3BP, CARMIL2, SLC25A13, SHCBP1L, DNLZ, SNX5, PFKM, GMPS, AMD1, ACRBP, PPM1A, KLHDC3, ALMS1, TOR1AIP2, RAF1, TPMT, USP48,
MNS1, INSL6, BECN1, IRX1, GLS, ATP6V1B2, MFSD2B, SPTLC3, NDUFB9, RPL37, HR, MYOM3, FBXL17, NDUFS1, ANKRD24, SEMA3E, MCRIP1, CNBD2, ANXA4, IQCJ, PPP1R3D, FGFR1, CXCL12, LRP11, PLGRKT,
TTC3, CCT2, ALLC, HCAR2, OSBPL5, AKAP8, HSPA9, CACNG1, NAPB, TUFM, CNTNAP1, CAPNS1, EPCAM, NINJ2, PCMTD1, WDTC1, SNRPD2, AP3B1, RAB5A, SLC17A8, PPP4R1, FAM8A1, ITGB5, ATG9B, SEPTIN3,
VPS52, GDAP2, NME5, MAPK8IP2, GRIK1, MAGEE1, ATP5MC1, NT5C2, SLC30A1, PBDC1, LDB2, ERAL1, SERPINA1, OPA1, POP5, YWHAE, SDCBP, SERPINA11, CDH23, COX19, CREBZF, FGD5, NSUN6, EPHB3, POLK,
ENPP5, POU2AF3, SLC16A12, WWP2, TTC9, NUP54, SOX5, SLC12A3, IRX2, SPP1, TMEM25, RINT1, GFOD1, OR4Q3, RABEPK, PFKFB2, BET1, TMEM127, AP3S2, DDX3X, KLRB1, THTPA, RAB3A, RAB3GAP1, CHCHD5,
RPGRIP1L, HDAC2, NDOR1, GTF3C2, IER3IP1, THG1L, SLC25A3, GRK2, SIPA1L2, LRRC66, VAPB, EIF2B3, HENMT1, STK3, ALDH16A1, PLCH1, MGAT5, TBC1D8B, PEX14, SF3B2, DDX25, SPCS1, MLANA, SRBD1, TMEM258,
PI15, PHB2, COPG1, SHOC2, GRHL2, AGMO, DNAJC1, MCM3, SNX6, VPS29, NUP133, DEPTOR, IFI35, SERPINA5, VPS18, CLEC12A, FAM163A, CHP1, GINS1, SH2D7, SLC2A6, NR1H4, RTN4IP1, DPH2, EEF1D,
COTL1, LEP, OR13C8, ZHX1, RELA, BEX1, TMEM184B, NANOG, SLC2A2, TPI1, TAS2R7, PIK3R4, BARD1, PLOD1, CLTC, ST6GALNAC4, RHOC, ADAMTS2, FPGT, SLC35G2, MICU2, ATP6V1A, ZDHHC5, ATM, PDE8A,
SRFBP1, GALM, BCDIN3D, ANKS3, RAG2, DNAAF2, PDCD6, SCARB1, ATP6V1E1, B3GAT3, ZNF496, RAB30, ITGB6, INTS1, PPP1R3A, LTBP4, PKD1L2, P2RX2, ELF2, SMC2, BMX, LMF1, CD69, HOGA1, SPNS2,
ZBTB14, HSD17B7, RORC, CCNH, SVOPL, EMD, PRSS56, COG5, YWHAQ, INTS3, VSNL1, ALX3, ERCC5, ARHGEF6, CNNM2, LMO4, DPT, ADSS1, IGFBP5, HORMAD1, RALA, SAMSN1, BAP1, DMAP1, PLAUR,
SLCO3A1, USF2, ZFP3, GHRL, SPSB1, CNTN1, TECR, UBL5, MED19, RTRAF, PLEK2, MINPP1, TBX22, GPT2, TYW5, CRYBA2, EMC6, C18orf54, CALR3, GPR22, TPH2, MRPL45, EBI3, MAP1B, ID3,
SPMIP9, SPATA7, PDGFRL, GLB1L, NUDT15, NUPR1, RARA, GLRB, CSTB, COLGALT1, JAK2, GFRA4, STK39, ORAI1, CHRNA5, TTC1, TNFRSF14, PAX3, SNRNP25, OR1J1, SPMAP2L, DPYSL2, MACROH2A2, SLC6A4, PAX7,
IL36B, PURG, GTSE1, AARS1, TMEM168, HOATZ, ANKRD52, AMBN, ATP5PO, TEX36, DAPL1, C1orf162, PDE6C, CLPTM1, POLE3, RHBDL2, ACSL5, PRDM2, NUP210, CPM, PRDM9, CDK15, LDLRAP1, FEZ2, MAP2K3,
GLDN, SERPINB8, DNAJC15, KIF5A, NCKIPSD, NID1, PDLIM2, WFDC1, ATP5PF, SMOC1, OR6K2, VAPA, NDUFA9, GPR19, GGACT, ART5, TRIP11, MLST8, NRSN1, PLB1, FIG4, OSR2, CEP20, UBQLN3, SLU7,
ZNF397, RMI1, DYNC1H1, AKR1B1, PHKB, OSER1, KCNJ16, EXOC1, NMRAL1, RFX7, PRDX2, APBA1, CASP6, HSPA4, SLC25A43, SPOPL, IL13RA2, ZDHHC21, MED8, CNTRL, RPE65, EGFLAM, HOXA4, TWIST2, LTN1,
NDRG3, CCDC127, MAP1LC3B, PEX5, WTIP, TRAPPC3, FAM193A, ALDH1A1, PLD2, RASSF1, TSHZ2, PPP1R3F, HINT2, GABRA6, RCAN3, UBASH3B, MRPL58, DES, COMTD1, MYO5C, CHRDL1, BBS4, MYD88, PRKN, GARS1,
OS9, ZSCAN20, UTF1, VWF, ATP6V0A1, TMLHE, CRHR1, COL12A1, COPS6, FAM47A, RPS7, AUH, LMNA, CSTF2, EIF3I, PAICS, KARS1, DDIAS, TMX2, OR56A4, MAGEE2, HSPA4L, HTR1A, UBXN11, CLEC1A,
SOWAHB, ERMP1, HOPX, USP24, C19orf44, AURKA, TMED4, THUMPD2, EMC9, REG3G, DOCK11, PBK, ACTR1A, PELO, ALOX12, NRIP2, CLDN22, GFAP, VDR, ASCL2, TMEM50B, KLK14, ACO2, ANTKMT, LIPT1,
FUT4, CLEC4M, POLR3A, RAB9A, SPMAP1, FGF3, NDUFB10, HELQ, LPAR1, SLC25A41, DHPS, ATP5F1C, SUCO, PCBP3, C1QTNF6, MGME1, HACD4, SCARF2, DOK5, GRN, RASSF4, PKNOX1, P3H1, ANKFN1, HYAL4,
CLIC6, OR52H1, AOC2, PTCHD1, RUSC2, ADAMTS10, EIF4A3, GNRHR, CFAP299, PNMA5, LRRC18, TRAPPC5, FCER1G, OPN1LW, OR6N1, MTRES1, FANCC, ABCF2, AQP8, SLC22A3, WNT3, ZMAT5, MAP6, CNR2, H2BC18,
STARD5, ZNF521, CUEDC2, SEPTIN5, MIX23, TM2D3, HELB, GPATCH8, PPP2R2B, SCG3, AGGF1, CRB1, MPDU1, NCOR1, SNX9, CSDC2, IL11RA, SPRYD3, HDAC5, PRPF38B, DYNLT5, A1CF, RUNX1, LDHD, MRPL13,
CDK14, GJA8, CARD19, BACE1, DUSP11, CTSF, BNIP3L, SLC12A7, XCL1, PTGER4, DYRK1A, GNL3, L1CAM, ETFB, SLC49A4, VPS4A, ABCB4, DOK2, PDRG1, SUPT4H1, GPR4, TMEM165, SAXO5, SIRT4, LDHC,
RIIAD1, MRPL57, TEDC2, ACTL6A, CCDC71L, CACNB2, TRNP1, SLC24A1, LDAH, ZNF764, TFPI, MSTO1, MFAP2, HSD17B10, TINF2, FAM78B, RPS27A, SLC7A5, SLC36A4, MAP7D3, SLC38A11, IGFBP3, SPMIP3, MEAF6, SLC15A3,
C11orf86, CEP55, BCL2L2, ESD, MRPL17, TRIM37, PPP2R5B, NOTCH4, APOC2, NAA80, SIRT5, HGD, COQ4, PHLPP2, PCNP, BCKDK, IL1RAPL2, AKT1, KLK3, SBDS, BLVRA, ADH4, KYAT1, NARS1, TEX55,
DPYSL4, CTTN, COA3, ZNF691, FGF19, GCNT2, SMPDL3B, NRBP1, PRR5L, LRP1B, GPR179, MAGEB18, PRXL2B, PLIN3, ZNF865, CLEC10A, PCNA, IL1RN, MRAP2, HINT3, PAF1, SCN10A, CDK16, CYS1, SLC27A4,
DCDC2, SPTSSB, OPTN, SEMA6D, PUF60, CNGA1, CNTNAP4, UBXN2A, FABP3, C4orf51, TUBGCP6, MAFK, GPX4, GIMAP4, ETV6, PLEKHF2, PPP6R3, MRPS12, NTSR2, ECH1, ACP7, GALNT15, ITSN1, TLE2, EMG1,
IMMP2L, SPRR1A, ETNK2, SCEL, HECTD2, FIGN, GATAD2A, KRT84, PEBP1, MPP4, MRPL18, VPREB3, PALM2AKAP2, B3GNT4, CHAF1B, OR13J1, MINAR1, PLG, FASTKD4, PCDHA12, CYB561D2, AGAP1, XBP1, ESRRG, SLC6A1,
NVL, TGIF2LX, WEE1, EXOSC7, AKR7A2, SNX10, PNPO, ADAMTS16, LTAP1, CLNK, LIPM, CRTAC1, OGDH, DND1, PRR18, SLC16A5, TRAPPC2, BCAS3, OTUD4, MAP1S, EXOC5, PLEK, KLF4, WDR25, RPL24,
FAN1, CERS3, ENTPD2, DHRS11, PAK1IP1, WRNIP1, HNRNPF, CPA1, AGPAT3, WDR74, STAT6, VPS28, MS4A13, BANF2, SLC67A1, VPS37A, POC1B, YDJC, RAD51, ABCC12, CERS2, UGT8, RTP2, SYT9, LIPH,
GALNTL5, DKK2, MTHFR, CMA1, COQ7, SCARB2, IPO4, RASSF8, SMC1B, APBB3, RAB7A

Low expression (802):
GBGT1 SAXO2 KRT75 TIPE2 CCDC80 MECOM QTRT1 SHLD2 F2RL3 MTR FBXL20 ETV1 CRTC1 NEK3 CFAP69 INSM1 MSRB3 SRSF7 CALHM6 ANKRD45 ZMYND10 SPIN4 SLCO5A1 ATP6V1G3 HNRNPA2B1
IGHMBP2 EIF2A PPP1R3G ORMDL2 MTMR12 NOC4L EYA2 DUOX1 IGFBPL1 PSMD11 CCDC12 DNAH10 VWC2 ADAM21 GPN1 TEKT5 SSX2IP SH3TC2 MCL1 SECISBP2 ZNF507 ZGRF1 ST8SIA2 CEP57 CFAP96
MMP10 HARBI1 HPD LPCAT2 RBM28 ZNF646 GIT1 GEMIN8 MAB21L4 SCAMP4 IGSF6 SLC25A14 SRSF9 CPA2 CSE1L GPR63 STK35 NKAPL TNFRSF1A SCUBE1 SEPHS2 SCAMP2 ERICH6B BAG4 GKN2
VEGFC HRH3 HPGDS PDS5B KLRG2 RAD54L2 ADIPOR1 HHIPL1 TAF1C DRP2 AMBRA1 MED9 AP1S2 DNAAF3 RUNDC3B KCNK5 ALOXE3 ZFP92 IFT22 ACSS1 FCER1A GAPDHS DNAJC28 GPAT4 ARSJ
LYAR ARB2A DRC5 ZIC3 DZIP1L GALK2 SLC43A3 GNRH1 FCGBP CDC40 TMEM102 RO60 ODAD2 SSH1 DDX46 IWS1 REV1 ING4 EXOC3L1 ATXN3 CAV2 PLA2G4D AASDH NUDT13 ARFRP1
PMPCA TOX4 TRMT44 WWC2 VASN ARL14EPL UNC13D RIC8A POLR2E TRIM65 PHF3 CCDC60 GLMN ZNF583 CUX2 PKP2 MLIP TNXB ZNF580 USP13 ADGRF4 SF3B5 NFATC4 MAGI2 ANKRD26
TCTN2 BABAM2 PFKFB4 TMCO5A CENPK USP15 MSC TBC1D22B JPH1 NAAA ADAD1 DDX28 PHACTR2 SAP30L TET3 FAM228B WDR45B RNF146 ATP6V1C1 TMEM71 MTIF3 PCDHGA5 TUFT1 CA11 PHC3
TEX46 STAG3 KLC3 ITPRIPL1 APOH JHY C11orf68 ADAM2 DARS2 TACC3 HEBP1 SRA1 KATNIP DNAH5 TIMM10B ZBTB33 PIGA C1orf146 MOB3C SEPTIN9 S100A14 TMED7 ANKS1A SP2 ARF4
KIAA0232 CARF TNMD KLK8 TMOD1 GABBR1 TUT4 MMP25 LGALSL KRT80 PRXL2C LKAAEAR1 SLC46A1 APOA1 MMP13 MTDH ZNF235 RRN3 CDHR5 ECD AFG2A WDR76 CCDC9B UPK2 NOG
SMARCC1 ATP9A MOCS3 RAB4A SELENOO PELP1 DCTN2 CHMP6 ZNF335 TBCCD1 AREL1 KLK7 TMEM86A RRP1B GARIN2 SCUBE2 PEBP4 DBX2 SIRPA CSAD NAT9 PGM5 ZNF416 ADORA2B MBD3
SAPCD2 CFAP90 POR DNAAF19 CEP164 GPR12 PRR15 MAPK15 NFKBIZ PHIP CDKL3 UBE3D CDH17 MESP2 FXN FAM185A TRIM45 PHF2 FAM171A1 CFAP221 MNAT1 TXK SLC25A16 TTC28 RAPGEFL1
RP9 ZNF319 CEP192 FGF9 HEATR3 PASK USP44 YIPF6 FBXW10 RIN3 DCUN1D3 CLMB WDR35 CALB1 DSCAM RAPGEF3 CNOT6 RBM41 DGKI PPP6R1 CAPN13 TIMM9 ERI2 TFIP11 SUN1
ROMO1 ZNF48 FMC1 TMEM8B CTBP2 CYP7B1 EGR2 ZNF775 NUDT11 C1QTNF5 LRP12 WARS2 USP36 PKIB C3orf62 OR10P1 PCGF5 PYROXD2 GSE1 MRPL52 CA7 GJA3 TSNAXIP1 RBM34 ZNF322
REM2 MRPL38 ATL2 SNIP1 ENAM VIPAS39 PSPN GPBP1L1 FCN1 VGLL3 EIF5B SERTAD1 ROR2 CAMK1 SLC39A2 RCOR2 ZNF287 MAX FGD4 RPRD2 METTL5 USP30 PLEKHA4 SUN5 CCDC73
ORAI2 DNASE2B SACK1A TDRP MANBAL KRT36 ODF1 CNOT2 ACR FBXL14 FYRD1 SPATA19 RBP2 ZPBP PNCK C2orf80 CDHR1 ZFP82 PARP2 CWC27 HTR7 UGGT2 THBS1 SERTAD3 SLC12A9
LTBR LIPK KCNK2 ZFP36L2 LAPTM4B CDK8 ZNF512B DSG1 TRIAP1 CCDC187 WSCD2 BFSP2 LOC728763 PXDN DNAI3 KCND1 SMARCE1 TP53I11 CNTROB THOC2 DPM1 SLC60A2 HNRNPM CKMT2 OR5AR1
BOLA3 SOWAHD SUGP2 PRKCG TWIST1 RBM22 SPHKAP SMAD2 MLEC ARPC5L RASGEF1A NAT10 SLC15A5 BHLHA9 TMEM42 WTAP DNAJC14 NPM2 IRF2BPL RAB5B TRIM38 TXNDC9 RPS16 NEK4 RAB38
CCDC148 RDM1 HSF1 SF3B3 MARK3 ACOX2 TIMMDC1 FURIN MBOAT2 KAT7 ADCK2 TMEM252 COL23A1 LIMD2 S100A13 H2AZ2 PHRF1 ARPP19 PYROXD1 FAM117A EIF1AX MTERF3 ADAM10 RAB19 KLF9
POLDIP3 STPG3 KCNB2 DLC1 TAOK3 HFE SPATA18 PDAP1 TTPAL SRCAP ARAP3 OSTN CLIP1 FREY1 B9D1 RAB39B SOX30 OARD1 VARS2 TNKS2 CXCR5 NEK7 PHF5A RUMY1 LHX2
HMGXB4 KAT6A APEX1 CIPC CENPI TEPSIN LYPD6 TTLL8 MTA2 TMEM132D RNF133 ECHDC2 SEZ6L METTL24 GFER ZNF408 GDA STAC ATP5MF-PTCD1 DUSP28 SCO1 PTPRK FAM81A PDZD8 AKAP7
UHRF2 RPS19BP1 PRM3 GKN1 RPF1 ZDHHC1 DNAJB5 KCTD13 ZDHHC24 PDPN PAQR9 AMDHD1 NABP1 CFAP184 THADA MYBPC1 EVI5 MIEF1 ATF7IP2 C1orf198 ZFP28 CDK12 ZC3H18 SKA1 PRKCE
SPOUT1 TM9SF2 MPHOSPH10 TERF2 FLVCR1 TSPAN7 FBXL9P DIMT1 TUSC1 LRIG3 BUD23 SPHK2 PCDH8 RECQL NLN SERPINB7 AP4S1 CDH26 EID2 LYPD6B TET1 PSCA RAI2 CFAP107 DNAH2
TWF1 TAS2R14 FZD1 C1orf210 CTSG RGR SPOCK1 ACOT1 HOXC10 PRAG1 CSDE1 SERPINE2 KCNS3 CBL PKD2 SNAI3 PCGF2 HELZ KCNK4 LALBA CACNG3 REL RETREG3 C5orf15 AMER3
TMCO6 GCM1 TOPBP1 PLPP6 GAREM1 GPBP1 TMTC1 ZC3H7B PRRG4 ATP23 SPACA4 GABRG2 ORC2 MAPRE3 EHD1 MOXD1 PRSS46P C8orf82 CDC42BPB LOC152586 BCL2L15 MRM1 ZGPAT SLK FLT4
CDX1 REV3L KCNS2 NXT1 COG7 FBXO22 VRK1 TAS2R31 PHF13 COA5 PMEL THSD7A ACTL7A PSRC1 MYOF KCNG1 DDX54 PPP1R14B PRXL2A DIRAS2 ARHGAP6 XPOT SLC19A3 TMEM60 VCPKMT
MRPS33 SEPTIN12 ZNF329 RTBDN ZNF787 ALKBH5 IL40 PHAX TRIM54 FMO3 NSUN7 UTS2R EVC2 LILRB4 WASF3 TAB1 F13B SHISA5 SATB2 U2SURP HOXD1 GPR39 TRPM5 MPP2 KLF10
TLCD3A GPR137C MAD2L2 SQLE IRAK3 NUDT19 HYCC1 CAND1 TCEAL5 C9orf78 NPY2R SUGCT ABO SDHAF2 SYNGAP1 RRAGA SAXO4 DHX37 CHTF8 TRPM8 GALNT13 GFY GLCE INF2 UROS
RPP25 IFT20 WDFY1 ZFAND1 MTMR2 XK RAP1GAP2 DAZ2 PRRG2 ENKUR TERT BRPF1 DYTN GIMAP1-GIMAP5 DOT1L TNFSF8 YME1L1 GMEB2 TEX56P SYCP1 NCR1 HOXC5 FAM161A CIB4 SLC35G6
IL23A LHX6 CELF5 HEXD APBB1IP KLF14 PHF21A PIEZO2 FOXK1 CNDP2 IMP4 PSMD13 STK38 DCTN6 RAB8B SMYD5 YJU2B PLPP5 TMEM263 SLITRK1 PLA2G3 SPATS2L MSANTD1 LTV1 SLC24A5
PRSS27 ING1 EP300 RNF220 ZDHHC18 FCRL1 POLR1B CRKL CYSLTR2 NEU3 KRT39 CCDC181 RPS4Y1 SNX18 RMDN3 DSCC1 LHPP SRL NEUROD4 DLG2 TRH WDR54 PI16 DDX27 CXCR6
KIF6 CALU GPR161 ZNF592 GSDMD RNASE11 DSC1 C6orf163 GANC RBMX FXR2 CCDC9 DDHD2 ARL13B RP2 ARL6IP5 RAB3GAP2 PDS5A TRPA1 RUVBL2 TIMM21 DUSP9 CCDC43 SURF6 VPS33B
TRMT1L CCDC121 RIPK1 VAMP4 GDPD1 OSM WDR17 UNC79 SLC2A8 H3C8 NAGK CERS6 USP27X RYBP LOC390937 ENTREP2 LRFN4 QTRT2 CREBBP NOTCH1 OLFM4 SPP2 CSTPP1 THAP12 MAGI3
ZNF627 BORCS8

Gene list: superficial stratum of r2BM
